Organism: Mus musculus
Source: CellMarker 2.0
Tissue: Epithelium
Condition: normal

Marker genes (1):
- Muc6 (mucin 6, gastric): experiment (PMID 32376420)

Cell type: Neck cell, Epithelium
Cell Ontology: CL:0000651
Papers: Interleukin 27 Protects From Gastric Atrophy and Metaplasia During Chronic Autoimmune Gastritis. Cellular and molecular gastroenterology and hepatology 2020 (PMID 32376420)
